dilated cardiomyopathy 1CC
Mus musculus, Alliance of Genome Resources disease annotations

A dilated cardiomyopathy that has material basis in mutation in the NEXN gene on chromosome 1p31.1.

Identifier: DOID:0110424
Synonyms: CMD1CC
Parent terms: is a autosomal dominant disease; is a dilated cardiomyopathy
Evidence codes: IEA electronic annotation; TAS traceable author statement

Associated genes (1):
- Nexn (nexilin): implicated, TAS (Nexn<em1Chen>) PMID:32814711; TAS (Nexn<tm1Chen>) PMID:30982350; TAS (Nexn<tm1.1Chen>) PMID:30982350 | implicated via orthology, IEA based on NEXN (Hsa)
